Organism: Bos taurus
Source: Gene Ontology annotations
Aspect: molecular function
Evidence codes: IBA biological aspect of ancestor; IEA electronic annotation

Genes annotated directly (2):
- MAU2 (MAU2 sister chromatid cohesion factor): enables, IBA; IEA
- NIPBL: enables, IEA

GO term: cohesin loader activity
Facilitating a conformational change to load a cohesin complex around sister chromatids.
Identifier: GO:0061775
Synonyms: cohesin loading activity
Parent terms: is a catalytic activity, acting on DNA
